Organism: Homo sapiens
Source: miEAA, NPInter mature

microRNAs (23):
hsa-miR-1180-3p, hsa-miR-1226-3p, hsa-miR-130a-3p, hsa-miR-143-3p, hsa-miR-1972, hsa-miR-2116-3p, hsa-miR-214-3p, hsa-miR-22-3p, hsa-miR-23a-3p, hsa-miR-23b-3p, hsa-miR-23c, hsa-miR-24-2-5p, hsa-miR-3155a, hsa-miR-329-3p, hsa-miR-338-3p, hsa-miR-4280, hsa-miR-4299, hsa-miR-450b-3p, hsa-miR-484, hsa-miR-542-3p, hsa-miR-552-3p, hsa-miR-615-3p, hsa-miR-761

microRNA set: CPSF4
